Organism: Saccharomyces cerevisiae S288C
Source: Saccharomyces Genome Database phenotype annotations

Genes whose perturbation gives this phenotype (1):
- SOD1 (superoxide dismutase SOD1): null, classical genetics, 1.4 times reduction of growth after 24 hours PMID:31183610

Phenotype: resistance to chemicals: decreased (lapachol)
Parent terms: is a resistance to chemicals: decreased
